FOXS1 (forkhead box S1)
Homo sapiens, ChEA3 tissue library, brain

Content: genes co-expressed with the factor in samples of this tissue

Co-expressed genes (300):
KRT79, COL6A1, ADAMTS14, CCL24, KRT3, CMKLR1, RP11-397A15.4, CT476828.11, CT476828.22, WFDC6, KERA, COL6A2, AC004920.2, LSP1, HGF, COL6A3, CAVIN3, SERPINA6, RP11-1K3.1, TGFB1, COL5A3, HAS1, TDO2, HSPD1P21, MAGEA1,
PLAU, TGFB3, PDGFRB, SEMA7A, PCOLCE, DIRAS3, SSC5D, LOXL1, ADAMTS12, ARSI, APCDD1L, NIBAN2, IGFBP6, ITGA5, WNT5A, HOXD11, IL26, OLFML2B, MFAP4, COL15A1, SH2B3, ECE1, FXYD5, SRPX, TSPAN9,
COPZ2, COL1A2, MAGEA6, RP11-153F5.3, BMP1, LGALS1, COL7A1, PLXDC1, FN1, TAGLN2, TCIRG1, GFPT2, EMP1, CD70, CAV1, SDR42E1P3, MVP, ADAM12, STEAP3, TMEM244, TRBV7-3, CRYBG1, S100A6, CLEC11A, KCNN4,
SPOCD1, CD82, TBX2, CHPF2, TNFAIP6, MLPH, AC073621.2, S100A3, CCL26, TMPRSS15, BGN, KDELR3, ITGB3, RPL17P51, PLAUR, AC114755.4, MMP14, P4HA2, ITGA3, IL6, SEC61A1, PPIB, TRGV7, EHBP1L1, IGFBP7,
MMP2, HOXD13, AC010091.1, AHR, MSN, PLP2, EMP3, LOXL2, POSTN, IL13RA2, HLA-DRB5, FURIN, RIN1, NT5DC2, TPM4, SRPX2, S100A16, SLC4A2, ADAMTSL1, RHOC, EHD2, FKBP10, TNFRSF21, HOXD10, SPHK1,
CD109, CLCF1, P4HB, CSPG4, COL5A2, CTSK, EEF1A1P5, H3P38, TGFBR2, RGS3, UBTD1, CAPN2, RP11-958J22.2, IRAK1, FOXL1, FHOD1, ANKRD52, FAP, COL1A1, NT5E, SNAI2, PADI3, EDNRA, CCRL2, ADGRF4,
ENG, C1orf94, ARPC1B, F2RL1, NFATC2, EEF1A1P17, PLOD2, PIEZO1, EFEMP2, TRAM2, PLOD1, TMEM158, SERPINH1, SH3BGRL3, COL10A1, TGFB1I1, HTRA1, TLN1, COL5A1, ENPP1, CD151, RP11-44N17.1, MYLK, SSX6P, FBN1,
DDX43P3, GLIPR1, LAMA4, LTBP3, RP11-496I2.5, IL31RA, LAMC1, NUS1P4, SLC20A1, ANGPTL4, OLFML2A, ECM1, MMP28, CH25H, TNFRSF12A, COL16A1, SPARC, CAVIN1, NID2, ESYT2, B3GNT9, TNFRSF10D, RRAS, MYDGF, S100A11,
BDKRB2, CALU, RP11-64D22.5, P3H3, PLOD3, ANXA1, DCBLD2, ASPH, ZYX, LAMB1, RP11-299H22.3, GJB2, TMEM171, SDR42E1P4, LRRC17, TSPO, SMTN, TIMP1, MYOF, RP11-350J20.9, S1PR3, TBX18, TMCO4, SNX18P24, CAP1,
BLK, ABHD2, P3H1, KRT78, LRRC59, ACTN4P1, CTD-2350C19.5, CD163L1, TPD52L2, LIPK, TRBV8-2, RAB1B, MYH9, UCN2, PAPSS2, CTD-3093M3.1, SURF4, FASTK, GSTM2P1, CYBA, RP11-385M4.2, PLB1, LAMA5, KBTBD13, PLXND1,
SQOR, CDX1, DNASE1L1, RFX8, SHC1, DDR2, CAPG, WDR1, YKT6, ADAM19, TWF2, CD63, MSC, DPT, NRP1, ARHGDIA, FHAD1, PKMP4, CALR, COL3A1, VCL, COPG1, STEAP1, MAN1B1, GALNT5,
S100A10, GPR68, HOXD12, CPT1A, POLD4, RAC2, PLEKHG4, EPPIN-WFDC6, VKORC1, KDELR2, RP11-261C10.8, AP2M1, PLXNA1, SMIM3, TFE3, NOMO2, PTGER1, GNG12, EVA1A, H6PD, SUMF2, GALNT10, ISLR, NACC1, LMF2
